ELOC (Homo sapiens): relations recorded in curated interaction databases

ELOC interacts with AAR2 (BioGRID) [PMID 28515276]; ABCE1 (BioGRID) [PMID 25659154]; ADRB2 (BioGRID) [PMID 19584355]; ADRM1 (HPRD) [PMID 16990800]; AMBRA1 (BioGRID) [PMID 30166453]; ANKRD9 (BioGRID) [PMID 30293565, 33961781]; APC2 (HPRD) [PMID 11739384]; APEX1 (BioGRID) [PMID 22863883]; APPBP2 (BioGRID) [PMID 18187417]; ARAF (BioGRID) [PMID 29777862]; ARHGAP1 (BioGRID) [PMID 26344197]; ARID1B (BioGRID) [PMID 20086098]; ARIH1 (BioGRID) [PMID 27565346]; ARIH2 (IntAct/BioGRID) [PMID 24076655, 31253590]; ARL8A (BioGRID) [PMID 11994304]; ARNT (BioGRID) [PMID 24981860]; ASB1 (BioGRID) [PMID 18187417, 19159283, 24337577]; ASB10 (BioGRID) [PMID 24337577]; ASB11 (BioGRID) [PMID 31387940]; ASB12 (BioGRID) [PMID 24337577]; ASB13 (BioGRID) [PMID 24337577]; ASB14 (BioGRID) [PMID 24337577]; ASB15 (BioGRID) [PMID 24337577]; ASB16 (BioGRID) [PMID 24337577]; ASB18 (BioGRID) [PMID 24337577].
ELOC interacts with ASB2 (BioGRID) [PMID 19159283, 19300455, 21119685, 24044920]; ASB3 (IntAct/BioGRID) [PMID 15899873, 18187417, 24337577, 28514442, 33961781]; ASB5 (BioGRID) [PMID 24337577]; ASB6 (IntAct/BioGRID) [PMID 19159283, 21145461, 28514442, 33961781]; ASB7 (BioGRID) [PMID 24337577]; ASB8 (BioGRID) [PMID 12559969, 19159283, 21988832, 24337577, 33961781]; ASB9 (IntAct/BioGRID) [PMID 17148442, 19159283, 20211142, 20302626, 23806657, 23837592 and 4 more]; ATF1 (BioGRID) [PMID 25192599]; ATG16L1 (BioGRID) [PMID 30196744]; BAP1 (BioGRID) [PMID 34591877, 35446349]; BCAR1 (IntAct) [PMID 28007913]; BCOR (BioGRID) [PMID 26687479]; BRD4 (BioGRID) [PMID 32416067, 33567268]; BTRC (BioGRID) [PMID 30267325]; CAPZA1 (BioGRID) [PMID 35831314]; CAPZB (BioGRID) [PMID 35271311, 35831314]; CBFB (IntAct/DIP/BioGRID) [PMID 23333304, 24402281, 31253590]; CBX5 (IntAct/BioGRID) [PMID 21988832]; CCNF (BioGRID) [PMID 36114006]; CCT8 (BioGRID) [PMID 35831314]; CENPC (IntAct/BioGRID) [PMID 21988832]; CENPW (BioGRID) [PMID 30267325]; CFTR (IntAct/BioGRID) [PMID 17110338, 26618866, 29924966, 31324722]; CHMP4B (IntAct/BioGRID) [PMID 26496610, 31586073]; CISH (BioGRID) [PMID 16961462].
ELOC interacts with CIT (BioGRID) [PMID 31586073]; COMMD1 (IntAct/BioGRID) [PMID 17183367, 23563313]; COPS3 (BioGRID) [PMID 19295130]; COPS4 (BioGRID) [PMID 19295130]; COPS5 (IntAct/BioGRID) [PMID 21145461, 31950832]; COPS6 (IntAct/BioGRID) [PMID 19295130, 19615732, 21145461]; CORO7 (IntAct/BioGRID) [PMID 21130766]; CPTP (IntAct/BioGRID) [PMID 21988832]; CSPG5 (HPRD) [PMID 12559969]; CSTA (BioGRID) [PMID 24981860]; CTDSPL2 (IntAct/BioGRID) [PMID 26496610]; CTR9 (IntAct/BioGRID) [PMID 24981860, 26496610]; CUL2 (IntAct/DIP/BioGRID/HPRD) [PMID 7660130, 9122164, 9447969, 10449727, 11384984, 12149480 and 17 more]; CUL3 (IntAct/BioGRID) [PMID 21145461, 21988832, 35563538]; CUL4B (IntAct) [PMID 21145461]; CUL5 (IntAct/DIP/BioGRID/HPRD) [PMID 11384984, 14564014, 14960280, 15574593, 16530799, 17351129 and 18 more]; CYP2J2 (IntAct/BioGRID) [PMID 21988832]; DCLRE1B (HPRD) [PMID 16990800]; DCUN1D1 (IntAct/BioGRID) [PMID 21145461, 30587576]; DDB1 (BioGRID) [PMID 35271311]; DDRGK1 (BioGRID) [PMID 32807901]; DDX39A (BioGRID) [PMID 32393512]; DDX5 (BioGRID) [PMID 35831314]; DHRS9 (HPRD) [PMID 16990800]; DHX15 (BioGRID) [PMID 35831314].
ELOC interacts with DIO2 (BioGRID) [PMID 15965468]; DNAH12 (BioGRID) [PMID 24337577]; DNAJA4 (BioGRID) [PMID 33957083]; DNAJC11 (BioGRID) [PMID 33957083]; DNAJC25 (BioGRID) [PMID 33957083]; DNAJC30 (BioGRID) [PMID 33957083]; DNAJC8 (BioGRID) [PMID 33957083]; DPPA4 (BioGRID) [PMID 26687479]; DRG1 (BioGRID) [PMID 33957083]; DYNLL2 (BioGRID) [PMID 35271311]; ECT2 (BioGRID) [PMID 22990118]; EFNB3 (IntAct/BioGRID) [PMID 21988832]; EFTUD2 (BioGRID) [PMID 28515276]; EGLN3 (BioGRID) [PMID 26972000]; EIF1B (IntAct/BioGRID) [PMID 17353931]; ELOA (BioGRID/HPRD) [PMID 7660122, 7660129, 10449727, 10692460, 11384984, 18187417 and 2 more]; ELOA2 (BioGRID/HPRD) [PMID 10692460]; ELOB (BIND/IntAct/DIP/BioGRID/HPRD) [PMID 7660129, 7660130, 9122164, 9447969, 10205047, 10224134 and 36 more]; EPAS1 (IntAct/BioGRID) [PMID 24981860]; EPB41 (IntAct) [PMID 17353931]; EPOP (IntAct/BioGRID) [PMID 27705803]; EPOR (BioGRID) [PMID 26846855]; ESR1 (IntAct/BioGRID) [PMID 31527615]; ESR2 (BioGRID) [PMID 29509190]; EXT2 (IntAct/BioGRID) [PMID 17353931].
ELOC interacts with EZH2 (BioGRID) [PMID 27634302]; FAF2 (IntAct/BioGRID) [PMID 18775313]; FBXO7 (IntAct/BioGRID) [PMID 26496610]; FEM1A (BioGRID) [PMID 33961781]; FEM1B (IntAct/BioGRID) [PMID 15601820, 18187417, 19855191]; FUS (BioGRID) [PMID 25192599]; FZR1 (BioGRID) [PMID 33306668]; GABARAP (BioGRID) [PMID 35831314]; GATA4 (BioGRID) [PMID 35182466]; GHR (BioGRID) [PMID 25505247]; H4C1 (BioGRID) [PMID 30804502]; H4C11 (BioGRID) [PMID 30804502]; H4C12 (BioGRID) [PMID 30804502]; H4C13 (BioGRID) [PMID 30804502]; H4C14 (BioGRID) [PMID 30804502]; H4C15 (BioGRID) [PMID 30804502]; H4C16 (BioGRID) [PMID 30804502]; H4C2 (BioGRID) [PMID 30804502]; H4C3 (BioGRID) [PMID 30804502]; H4C4 (BioGRID) [PMID 30804502]; H4C5 (BioGRID) [PMID 30804502]; H4C6 (BioGRID) [PMID 30804502]; H4C8 (BioGRID) [PMID 30804502]; H4C9 (BioGRID) [PMID 30804502]; HDAC4 (BioGRID) [PMID 27684187].
ELOC interacts with HEXIM1 (BioGRID) [PMID 29845934]; HIF1A (IntAct/BioGRID) [PMID 12004076, 12050673, 17244529, 17353276, 17558023, 17965024 and 3 more]; HIF1AN (IntAct/BioGRID) [PMID 26972000]; HNRNPH1 (BioGRID) [PMID 26760575]; HNRNPK (BioGRID) [PMID 35831314]; HSPA1A (BioGRID) [PMID 32687490, 35831314]; HSPA1B (BioGRID) [PMID 32687490, 35831314]; HSPA7 (BioGRID) [PMID 32687490, 35831314]; ID1 (BioGRID) [PMID 26735018]; ID2 (BioGRID) [PMID 26735018]; ID3 (BioGRID) [PMID 26735018]; IFI16 (BioGRID) [PMID 25693804]; ILK (IntAct/BioGRID) [PMID 26496610]; IMPDH2 (BioGRID) [PMID 35831314]; ITFG1 (BioGRID) [PMID 25437307]; JTB (IntAct/BioGRID) [PMID 21988832]; KATNIP (IntAct) [PMID 26714646]; KCNK3 (IntAct) [PMID 36012204]; KIF14 (BioGRID) [PMID 31586073]; KLHDC2 (IntAct/BioGRID) [PMID 18187417, 28514442, 33961781]; KLHDC3 (IntAct/BioGRID) [PMID 18187417, 21145461, 28514442, 35468939]; KMT2A (BioGRID) [PMID 22174154]; LAGE3 (BioGRID) [PMID 22912744]; LGALS4 (BioGRID) [PMID 7660122, 9122164]; LNX1 (BioGRID) [PMID 29121065].
ELOC interacts with LRR1 (IntAct/BioGRID) [PMID 15601820, 19295130]; LRRC14 (IntAct/BioGRID) [PMID 19295130, 21145461]; LRRC14B (BioGRID) [PMID 33961781]; LRRC41 (BioGRID) [PMID 18187417]; LRRK2 (IntAct) [PMID 31046837]; MAP1B (BioGRID) [PMID 35777956]; MAPT (IntAct) [PMID 35063084]; MAST1 (IntAct/BioGRID) [PMID 32707033]; MAT2A (BioGRID) [PMID 35831314]; MCM7 (BioGRID) [PMID 21658608]; MCMBP (BioGRID) [PMID 35831314]; MED8 (IntAct/BioGRID/HPRD) [PMID 12149480]; METTL14 (IntAct/BioGRID) [PMID 29507755]; METTL21C (IntAct/BioGRID) [PMID 25416956, 31515488, 32296183]; METTL3 (IntAct/BioGRID) [PMID 29507755]; MOB3C (BioGRID) [PMID 37536630]; MOV10 (BioGRID) [PMID 29258557]; MRAS (IntAct/BioGRID) [PMID 21988832]; MSH6 (HPRD) [PMID 16990800]; MYBBP1A (BioGRID) [PMID 21386990]; MYH6 (IntAct/BioGRID) [PMID 26496610]; NANOG (BioGRID) [PMID 26687479]; NAP1L1 (HPRD) [PMID 16990800]; NAPA (BioGRID) [PMID 35831314]; NEDD8 (IntAct/BioGRID) [PMID 16503656, 21145461].
ELOC interacts with NEK7 (IntAct) [PMID 20360068]; NEURL2 (BioGRID/HPRD) [PMID 14960280, 35551201]; NOS2 (BioGRID) [PMID 21199876]; NOTCH4 (BioGRID) [PMID 22001063]; NRBP1 (IntAct/BioGRID) [PMID 18187417, 32707033, 33961781, 35271311]; NRBP2 (IntAct/BioGRID) [PMID 32707033]; NUDCD1 (IntAct) [PMID 29021621]; OSGEP (BioGRID) [PMID 22912744, 35831314]; OTUB1 (IntAct/BioGRID) [PMID 26752685, 35831314]; PAN2 (IntAct/BioGRID) [PMID 19615732]; PCBP1 (BioGRID) [PMID 27684187]; PCGF1 (BioGRID) [PMID 26687479]; PCK1 (BioGRID) [PMID 21726808]; PCMTD2 (BioGRID) [PMID 18187417]; PELO (HPRD) [PMID 16990800]; PIH1D1 (BioGRID) [PMID 28515276]; PINX1 (IntAct) [PMID 17353931]; PLEKHA4 (BioGRID) [PMID 31091453]; PLS3 (BioGRID) [PMID 35831314]; POP1 (BioGRID) [PMID 24778252]; POU5F1 (BioGRID) [PMID 26687479]; PPRC1 (IntAct) [PMID 17353931]; PRAME (IntAct/BioGRID) [PMID 21822215, 22912744, 23460923]; PRAMEF2 (BioGRID) [PMID 34593639]; PRDX3 (BioGRID) [PMID 35831314].
ELOC interacts with PRKN (BioGRID) [PMID 32929329, 35256949]; PRMT3 (BioGRID) [PMID 35831314]; PRNP (IntAct/BioGRID) [PMID 29791485]; PRPF8 (BioGRID) [PMID 28515276]; PSMA2 (HPRD) [PMID 16990800]; PSMA3 (HPRD) [PMID 16990800]; PSMA5 (HPRD) [PMID 16990800]; PSMA6 (HPRD) [PMID 16990800]; PSMA7 (HPRD) [PMID 16990800]; PSMB1 (HPRD) [PMID 16990800]; PSMB7 (HPRD) [PMID 16990800]; PSMC1 (HPRD) [PMID 16990800]; PSMC2 (HPRD) [PMID 16990800]; PSMC3 (HPRD) [PMID 16990800]; PSMC4 (HPRD) [PMID 16990800]; PSMC5 (HPRD) [PMID 16990800]; PSMC6 (HPRD) [PMID 16990800]; PSMD11 (BioGRID/HPRD) [PMID 16990800, 35831314]; PSMD12 (HPRD) [PMID 16990800]; PSMD13 (BioGRID/HPRD) [PMID 16990800, 35831314]; PSMD2 (HPRD) [PMID 16990800]; PSMD4 (IntAct/HPRD) [PMID 16990800]; PSMD6 (HPRD) [PMID 16990800]; PSMD7 (BioGRID) [PMID 35831314]; PTCH1 (BioGRID) [PMID 26885983].
ELOC interacts with PTPN14 (IntAct) [PMID 22810586]; RAB40A (IntAct/BioGRID) [PMID 26186194, 28514442, 33961781]; RAB40AL (IntAct/BioGRID) [PMID 26186194, 28514442]; RAB40B (IntAct/BioGRID) [PMID 18187417, 19159283, 26186194, 28514442, 33961781, 33999101 and 1 more]; RAB40C (IntAct/BioGRID) [PMID 15601820, 33961781, 35512830]; RACK1 (BioGRID) [PMID 17244529, 19855191, 24648344]; RAD23A (HPRD) [PMID 16990800]; RAD23B (HPRD) [PMID 16990800]; RAF1 (BioGRID) [PMID 36244648]; RBM3 (BioGRID) [PMID 26472337]; RBX1 (IntAct/BioGRID/HPRD) [PMID 11384984, 12149480, 14960280, 16503656, 33504946, 35551201 and 1 more]; RCAN2 (IntAct/BioGRID) [PMID 21988832]; RCL1 (HPRD) [PMID 16990800]; RECQL4 (BioGRID) [PMID 29229926]; RNF113A (BioGRID) [PMID 35819319]; RNF20 (BioGRID) [PMID 35831314]; RNF7 (BioGRID) [PMID 23333304, 24438103, 35831314]; S100A8 (BioGRID) [PMID 24981860]; SAT2 (BioGRID) [PMID 17558023]; SEC24A (HPRD) [PMID 17304241]; SERF2 (HPRD) [PMID 16990800]; SERTAD1 (IntAct/BioGRID) [PMID 20211142]; SETMAR (IntAct/BioGRID) [PMID 24981860]; SGK3 (BioGRID) [PMID 36736316]; SGO1 (IntAct/BioGRID) [PMID 26496610].
ELOC interacts with SKP2 (BioGRID) [PMID 17786314]; SNRPN (IntAct) [PMID 17353931]; SOCS1 (IntAct/BioGRID/HPRD) [PMID 10051596, 11384984, 16643902, 17183367, 21119685, 22787435 and 2 more]; SOCS2 (IntAct/DIP/BioGRID) [PMID 16643902, 16675548, 19159283, 21980433, 23333304, 28883622 and 2 more]; SOCS3 (IntAct/BioGRID/HPRD) [PMID 10051596, 12783885, 15601820, 17135358, 22084247, 30166453 and 1 more]; SOCS4 (IntAct/DIP/BioGRID) [PMID 16643902, 17997974, 23990909]; SOCS5 (IntAct) [PMID 16643902]; SOCS6 (IntAct/BioGRID) [PMID 12052866, 21030588, 26186194, 28514442, 28883622]; SP3 (BioGRID) [PMID 35831314]; SPR (BioGRID) [PMID 26344197]; SPSB1 (IntAct/BioGRID) [PMID 15601820, 19159283, 21199876]; SPSB2 (IntAct/BioGRID) [PMID 15601820, 19159283, 21199876, 33961781]; SPSB3 (BioGRID) [PMID 21199876]; SPSB4 (IntAct/BioGRID) [PMID 15601820, 19159283, 21199876, 28931592, 33961781]; SQSTM1 (BioGRID) [PMID 26743088]; TANK (IntAct/BioGRID) [PMID 30561431]; TCEAL1 (IntAct/BioGRID) [PMID 19615732]; TET2 (BioGRID) [PMID 29735542]; TOP2A (BioGRID) [PMID 19695223]; TRAF6 (IntAct) [PMID 17353931]; TRIM67 (BioGRID) [PMID 36215168]; TSC22D1 (IntAct) [PMID 17353931]; TSC22D4 (BioGRID) [PMID 26186194]; TSFM (HPRD) [PMID 11384984]; UBC (BioGRID) [PMID 27182664, 28190767].
ELOC interacts with UBE2M (BioGRID) [PMID 28581483]; UBE2O (BioGRID) [PMID 34921745]; UBXN7 (IntAct/BioGRID) [PMID 18775313, 22537386]; USP33 (BioGRID) [PMID 11739384, 19706539]; VHL (BIND/IntAct/DIP/BioGRID/HPRD) [PMID 7660122, 7660130, 8674032, 9122164, 9751722, 10205047 and 49 more]; WNT7B (IntAct/BioGRID) [PMID 21988832]; WSB1 (BioGRID/HPRD) [PMID 11384984, 18187417, 19159283]; WWP2 (BioGRID) [PMID 31048545]; XPNPEP1 (BioGRID) [PMID 26344197]; ZC3H18 (BioGRID) [PMID 29298432]; ZER1 (IntAct/BioGRID) [PMID 17304241, 18187417]; ZRANB1 (BioGRID) [PMID 35944360]; ZSWIM8 (BioGRID) [PMID 33184234]; ZYG11B (IntAct/BioGRID/HPRD) [PMID 17304241].
ELOC is in a complex with APPBP2 (IntAct) [PMID 14681455, 22649776, 27222660, 32627813, 35978186]; ASB1 (CORUM) [PMID 16325183]; ASB12 (CORUM) [PMID 16325183]; ASB2 (CORUM) [PMID 16325183]; ASB6 (CORUM) [PMID 16325183]; ASB7 (CORUM) [PMID 16325183]; ASB9 (CORUM) [PMID 23837592]; CUL2 (IntAct/CORUM) [PMID 9122164, 10535940, 14681455, 15601820, 21822215, 22649776 and 15 more]; CUL5 (CORUM) [PMID 15965468, 16325183, 23837592]; ELOB (IntAct/CORUM) [PMID 9122164, 10535940, 11739384, 12004076, 14681455, 15601820 and 20 more]; FEM1A (IntAct) [PMID 14681455, 22649776, 27222660, 33398168]; FEM1B (IntAct) [PMID 14681455, 15601820, 29779948, 32627813, 33398168]; FEM1C (IntAct) [PMID 14681455, 22649776, 27222660, 29779948, 33398170]; HIF1A (CORUM) [PMID 12004076]; KLHDC10 (IntAct) [PMID 14681455, 22649776, 29779948, 32627813, 33909987]; KLHDC2 (IntAct) [PMID 14681455, 22649776, 27222660, 29779948, 32627813]; KLHDC3 (IntAct) [PMID 14681455, 22649776, 27222660, 34743205]; LAGE3 (CORUM) [PMID 22912744]; LRR1 (IntAct) [PMID 14681455, 15601820, 22649776, 27222660, 34700328]; OSGEP (CORUM) [PMID 22912744]; PRAME (IntAct/CORUM) [PMID 14681455, 21822215, 22649776, 22912744, 23460923, 27222660]; RBX1 (IntAct/CORUM) [PMID 10535940, 14681455, 15601820, 15965468, 21822215, 22649776 and 15 more]; RNF7 (CORUM) [PMID 16325183]; USP33 (CORUM) [PMID 11739384]; VHL (IntAct/CORUM) [PMID 9122164, 10535940, 11739384, 12004076, 14681455, 15601820 and 4 more].
ELOC is in a complex with WSB1 (CORUM) [PMID 15965468]; ZER1 (IntAct) [PMID 14681455, 22649776, 27222660, 31273098, 34214466]; ZYG11B (IntAct) [PMID 14681455, 22649776, 27222660, 31273098, 32627813, 34214466].